Organism: Rattus norvegicus
Source: Rat Genome Database disease ontology annotations
Evidence codes: ISO sequence orthology

Genes annotated directly (1):
- Cd40 (CD40 molecule): ISO PMID:20702728

Further genes annotated to more specific terms (3):
Ccl11, Il4, Olig2

Disease: Animal Helminthiasis
Infestation of animals with parasitic worms of the helminth class. The infestation may be experimental or veterinary.
Identifier: DOID:9006372
Synonyms: Animal Helminthiases
Parent terms: is a parasitic helminthiasis infectious disease; is a Parasitic Diseases, Animal
Child terms with annotated genes: toxocariasis (3)
